# Astrocytic Glutamate-Glutamine Uptake And Metabolism

Organism: Rattus norvegicus
Source: Reactome, Enrichment Map gene sets
Note: members projected from human orthologs

Genes (4):
- Glul (glutamate-ammonia ligase)
- Slc1a2 (solute carrier family 1 member 2)
- Slc1a3 (solute carrier family 1 member 3)
- Slc38a1 (solute carrier family 38, member 1)

Identifier: R-RNO-210455.1
